Organism: Drosophila melanogaster
Source: FlyBase phenotype annotations (phenotypic class, or the anatomical structure affected)

Genes whose perturbation gives this phenotype (1):
- dila (dilatory): dila<1> PMID:38442096

Further genes annotated to more specific terms (22):
ato btv Cad99C CAP Cby Cep89 DCX-EMAP Dnaaf4 Dnai2 Eb1 eys mir-279 ninaG Pdh pinta Rcd4 rdhB Rh6 santa-maria tilB twy Ubr3

Phenotype: auditory sense organ
Any sense organ that is capable of some detection of mechanical stimulus that is part of sensory perception of sound.
Identifier: FBbt:00007686
Parent terms: is a mechanosensory sensory organ; part of auditory system
Child terms with annotated genes: Johnston organ (22)
